# cysteine dioxygenase activity

Organism: Aspergillus nidulans FGSC A4
Source: Gene Ontology annotations
Aspect: molecular function
Evidence codes: IBA biological aspect of ancestor; IEA electronic annotation

Catalysis of the reaction: L-cysteine + O2 = 3-sulfino-L-alanine + H+.

Genes annotated directly (1):
- ANIA_04081 (putative cysteine dioxygenase Cdo1): enables, IBA; IEA

Identifier: GO:0017172
Parent terms: is a oxidoreductase activity, acting on single donors with incorporation of molecular oxygen, incorporation of two atoms of oxygen
